# G37868ZX

Organism: Homo sapiens
Source: Enrichr library GlyGen Glycosylated Proteins 2022
Set type: proteins carrying a glycan
Resource: https://www.glygen.org/

Genes (51):
A2M, ACE2, AGT, AHSG, APOB, APOH, BTN1A1, C4A, C4B, CD14, CD40LG, CEL, CFH, CLU, CP, CSN1S1, DSC2, F11, F2, FGB, FGG, FN1, GGT1, GNPTG, HP,
HPX, HRG, ITIH1, ITIH4, JCHAIN, KLK3, LCN2, LGALS3BP, LPL, LRG1, LTF, MRC1, NRP1, ORM1, PIGR, PROC, SERPINA1, SERPINA3, SERPINC1, SERPINF1, TF, THBS1, TIMP1, TNC, TNFRSF11B,
VTN
